# BL7766 (MAPK3)

Organism: Homo sapiens
Source: Harmonizome dataset NURSA Protein Complexes
Set type: protein complex
Association: protein-protein complex associations by identification of protein in complex recovered using IP-MS
Measurement: protein complex by immuno-precipitation followed by mass spectrometry

Genes (104):
- ACTG1 (actin gamma 1)
- CACNA1C (calcium voltage-gated channel subunit alpha1 C)
- CALM1 (calmodulin 1)
- CALML5 (calmodulin like 5)
- CCT2 (chaperonin containing TCP1 subunit 2)
- CCT3 (chaperonin containing TCP1 subunit 3)
- CCT6A (chaperonin containing TCP1 subunit 6A)
- CCT8 (chaperonin containing TCP1 subunit 8)
- CDSN (corneodesmosin)
- CDYL (chromodomain Y like)
- DBT (dihydrolipoamide branched chain transacylase E2)
- DDB1 (damage specific DNA binding protein 1)
- DDX3Y (DEAD-box helicase 3 Y-linked)
- DDX42 (DEAD-box helicase 42)
- DHPS (deoxyhypusine synthase)
- DLAT (dihydrolipoamide S-acetyltransferase)
- DLST (dihydrolipoamide S-succinyltransferase)
- DMAP1 (DNA methyltransferase 1 associated protein 1)
- DNAH5 (dynein axonemal heavy chain 5)
- DSG1 (desmoglein 1)
- DSP (desmoplakin)
- EEF1A1 (eukaryotic translation elongation factor 1 alpha 1)
- EEF1A2 (eukaryotic translation elongation factor 1 alpha 2)
- EEF1G (eukaryotic translation elongation factor 1 gamma)
- EHHADH (enoyl-CoA hydratase and 3-hydroxyacyl CoA dehydrogenase)
- EHMT2 (euchromatic histone lysine methyltransferase 2)
- EIF4A2 (eukaryotic translation initiation factor 4A2)
- ESRP2 (epithelial splicing regulatory protein 2)
- EXOSC10 (exosome component 10)
- FLNA (filamin A)
- GSTP1 (glutathione S-transferase pi 1)
- HABP4 (hyaluronan binding protein 4)
- HNRNPU (heterogeneous nuclear ribonucleoprotein U)
- HSD17B4 (hydroxysteroid 17-beta dehydrogenase 4)
- HSP90AA1 (heat shock protein 90 alpha family class A member 1)
- HSP90AB1 (heat shock protein 90 alpha family class B member 1)
- HSPA1B (heat shock protein family A (Hsp70) member 1B)
- HSPA2 (heat shock protein family A (Hsp70) member 2)
- HSPA5 (heat shock protein family A (Hsp70) member 5)
- HSPA6 (heat shock protein family A (Hsp70) member 6)
- HSPA8 (heat shock protein family A (Hsp70) member 8)
- HSPB1 (heat shock protein family B (small) member 1)
- IPO8 (importin 8)
- JUP (junction plakoglobin)
- KDM1A (lysine demethylase 1A)
- KLHL13 (kelch like family member 13)
- KLHL9 (kelch like family member 9)
- LGALS7B (galectin 7B)
- LMNA (lamin A/C)
- MAD1L1 (mitotic arrest deficient 1 like 1)
- MAPK1 (mitogen-activated protein kinase 1)
- MAPK3 (mitogen-activated protein kinase 3)
- MAPK4 (mitogen-activated protein kinase 4)
- MATR3 (matrin 3)
- MED1 (mediator complex subunit 1)
- MKI67 (marker of proliferation Ki-67)
- MTHFR (methylenetetrahydrofolate reductase)
- MTREX (Mtr4 exosome RNA helicase)
- NAT10 (N-acetyltransferase 10)
- NLK (nemo like kinase)
- NOCT (nocturnin)
- NPM1 (nucleophosmin 1)
- NUMA1 (nuclear mitotic apparatus protein 1)
- OGDH (oxoglutarate dehydrogenase)
- PCBP1 (poly(rC) binding protein 1)
- PCMT1 (protein-L-isoaspartate (D-aspartate) O-methyltransferase)
- PCMTD1 (protein-L-isoaspartate (D-aspartate) O-methyltransferase domain containing 1)
- PDHX (pyruvate dehydrogenase complex component X)
- PJA2 (praja ring finger ubiquitin ligase 2)
- POLDIP3 (DNA polymerase delta interacting protein 3)
- PRDX6 (peroxiredoxin 6)
- PRPF19 (pre-mRNA processing factor 19)
- PSME3IP1 (proteasome activator subunit 3 interacting protein 1)
- PTBP2 (polypyrimidine tract binding protein 2)
- RAD51 (RAD51 recombinase)
- RIF1 (replication timing regulatory factor 1)
- RPL10A (ribosomal protein L10a)
- RPL13 (ribosomal protein L13)
- RPL14 (ribosomal protein L14)
- RPS3 (ribosomal protein S3)
- RPS3A (ribosomal protein S3A)
- RUVBL1 (RuvB like AAA ATPase 1)
- RUVBL2 (RuvB like AAA ATPase 2)
- SERPINB3 (serpin family B member 3)
- SERPINB4 (serpin family B member 4)
- SNAP23 (synaptosome associated protein 23)
- TOP2A (DNA topoisomerase II alpha)
- TRIM29 (tripartite motif containing 29)
- TRIP13 (thyroid hormone receptor interactor 13)
- TUBA1C (tubulin alpha 1c)
- TUBA3E (tubulin alpha 3e)
- TUBB (tubulin beta class I)
- TUBB2A (tubulin beta 2A class IIa)
- TUBB4B (tubulin beta 4B class IVb)
- TUBB6 (tubulin beta 6 class V)
- UBQLN1 (ubiquilin 1)
- UBQLN4 (ubiquilin 4)
- WDR77 (WD repeat domain 77)
- WIZ (WIZ zinc finger)
- XRCC5 (X-ray repair cross complementing 5)
- XRCC6 (X-ray repair cross complementing 6)
- YWHAB (tyrosine 3-monooxygenase/tryptophan 5-monooxygenase activation protein beta)
- ZNF594 (zinc finger protein 594)
- ZSCAN21 (zinc finger and SCAN domain containing 21)
